microRNA set: TAF3
Species: Homo sapiens
Database: miEAA, miRTarBase mature

microRNAs (2):
- hsa-miR-1180-3p
- hsa-miR-375-3p
